Set: 18691624-Table1
Species: Homo sapiens
Database: Harmonizome dataset GeneSigDB Published Gene Signatures
Study: PMID:18691624
Link: http://genesigdb.org/genesigdb/signaturedetail.jsp?signatureId=18691624-Table1
Set type: PubMedID
Association: gene-PubMedID associations by PubMedID of publication reporting gene signature
Measurement: association by data aggregation

Genes (49):
USP41P, ISG20, IFI44, IFITM3, SIGLEC1, MX1, TAP1, RSAD2, ATF3, MYD88, IFIT5, ZNFX1, BATF2, EIF2AK2, STAT1, PML, USP18, OASL, GBP4, MX2, TNFSF10, TRIM25, IFIT3, CCL2, MAML2,
OAS2, CXCL10, GTF2B, RIGI, OAS3, TRIM22, HESX1, HLA-G, ANKFY1, IFIH1, NCOA7, GBP1, IFI44L, IRF7, HERC6, SP110, IFIT2, IFITM1, HERC5, OAS1, CCL8, CD69, IFI27, IRF1
